Abnormal cardiac exercise stress test
Homo sapiens, DisGeNET, all sources

UMLS: C4477077
Class: Finding

Score 0.1 to 0.3 (16):
ANK2, CALM1, CALM2, CAV3, KCNE1, KCNH2, KCNJ5, KCNQ1, SCN4B, SCN5A, SCN10A, SNTA1, NOS1AP, KCNE2, AKAP9, TRDN
